Organism: Mus musculus
Source: miEAA, GO Annotations indirect mature

microRNAs (31):
- mmu-miR-129-1-3p
- mmu-miR-129-2-3p
- mmu-miR-1933-3p
- mmu-miR-205-5p
- mmu-miR-208a-5p
- mmu-miR-219a-5p
- mmu-miR-27a-3p
- mmu-miR-27b-3p
- mmu-miR-3059-5p
- mmu-miR-3066-5p
- mmu-miR-3086-5p
- mmu-miR-3470a
- mmu-miR-3473d
- mmu-miR-377-3p
- mmu-miR-434-3p
- mmu-miR-453
- mmu-miR-466d-5p
- mmu-miR-466g
- mmu-miR-466i-5p
- mmu-miR-466k
- mmu-miR-466l-5p
- mmu-miR-466n-5p
- mmu-miR-484
- mmu-miR-509-5p
- mmu-miR-532-3p
- mmu-miR-590-3p
- mmu-miR-592-5p
- mmu-miR-669n
- mmu-miR-673-5p
- mmu-miR-674-5p
- mmu-miR-712-5p

microRNA set: chemokine receptor activity (GO:0004950)
